Organism: Sus scrofa
Source: Gene Ontology annotations
Aspect: biological process
Evidence codes: IBA biological aspect of ancestor; IEA electronic annotation

Genes annotated directly (1):
- LOC100626020 (ribonuclease 7): involved in, IBA

Genes annotated directly: involved in, IEA (4):
- GPR15LG (G protein-coupled receptor 15 ligand)
- HRG (histidine rich glycoprotein)
- MPO (myeloperoxidase)
- S100A12 (S100 calcium binding protein A12)

Further genes annotated to more specific terms (9):
CX3CR1, DEFB136, ELANE, FAM3A, GAPDH, LOC110258710, LTF, PLCG2, RARRES2

GO term: defense response to fungus
Reactions triggered in response to the presence of a fungus that act to protect the cell or organism.
Identifier: GO:0050832
Synonyms: defence response to fungi; defence response to fungus; defense response to fungi
Parent terms: is a defense response; is a response to fungus
Child terms with annotated genes: antifungal humoral response (3); antifungal innate immune response (6); neutrophil-mediated killing of fungus (2)
